Organism: Mus musculus
Source: miEAA, miRWalk Pathways mature

microRNAs (23):
- mmu-let-7b-5p
- mmu-miR-124-3p
- mmu-miR-149-5p
- mmu-miR-15a-5p
- mmu-miR-17-5p
- mmu-miR-181a-5p
- mmu-miR-190a-5p
- mmu-miR-19b-3p
- mmu-miR-223-3p
- mmu-miR-24-3p
- mmu-miR-26a-5p
- mmu-miR-297a-5p
- mmu-miR-301b-3p
- mmu-miR-324-3p
- mmu-miR-340-5p
- mmu-miR-34b-5p
- mmu-miR-362-5p
- mmu-miR-425-5p
- mmu-miR-451a
- mmu-miR-541-5p
- mmu-miR-758-3p
- mmu-miR-7b-5p
- mmu-miR-9-5p

microRNA set: P05734 Synaptic vesicle trafficking
